Organism: Danio rerio
Source: Alliance of Genome Resources disease annotations
Evidence codes: IEA electronic annotation

Associated genes (32):
- s100b (S100 calcium binding protein, beta (neural)): marker via orthology, IEA based on S100B (Hsa)
- cspg4 (chondroitin sulfate proteoglycan 4): implicated via orthology, IEA based on CSPG4 (Hsa)
- ctssl (cathepsin S, like): marker via orthology, IEA based on CTSS (Hsa)
- nod2 (nucleotide-binding oligomerization domain containing 2): implicated via orthology, IEA based on NOD2 (Hsa)
- fas (Fas cell surface death receptor): implicated via orthology, IEA based on FAS (Hsa)
- chia.5 (chitinase, acidic.5): marker via orthology, IEA based on CHIA (Hsa), CHIT1 (Hsa)
- hspa8 (heat shock protein 8): marker via orthology, IEA based on HSPA8 (Hsa)
- cd36 (CD36 molecule (CD36 blood group)): marker via orthology, IEA based on CD36 (Hsa)
- ctss2.2 (cathepsin S, ortholog 2, tandem duplicate 2): marker via orthology, IEA based on CTSS (Hsa)
- apoa4a (apolipoprotein A4 a): marker via orthology, IEA based on APOA4 (Hsa)
- neflb (neurofilament light chain b): marker via orthology, IEA based on NEFL (Hsa)
- serpine1 (serpin peptidase inhibitor, clade E (nexin, plasminogen activator inhibitor type 1), member 1): marker via orthology, IEA based on SERPINE1 (Hsa)
- apoa4b.1 (apolipoprotein A4 b, tandem duplicate 1): marker via orthology, IEA based on APOA4 (Hsa)
- chia.3 (chitinase, acidic.3): marker via orthology, IEA based on CHIA (Hsa), CHIT1 (Hsa)
- nefla (neurofilament light chain a): marker via orthology, IEA based on NEFL (Hsa)
- havcr1 (hepatitis A virus cellular receptor 1): marker via orthology, IEA based on HAVCR1 (Hsa)
- apoa4b.2 (apolipoprotein A4 b, tandem duplicate 2): marker via orthology, IEA based on APOA4 (Hsa)
- grna (granulin a): marker via orthology, IEA based on GRN (Hsa)
- grnb (granulin b): marker via orthology, IEA based on GRN (Hsa)
- si:ch211-226m16.2 (si:ch211-226m16.2): marker via orthology, IEA based on CHI3L1 (Hsa)
- ctss1 (cathepsin S, ortholog 1): marker via orthology, IEA based on CTSS (Hsa)
- mmp9 (matrix metallopeptidase 9): marker via orthology, IEA based on MMP9 (Hsa)
- ctss2.1 (cathepsin S, ortholog2, tandem duplicate 1): marker via orthology, IEA based on CTSS (Hsa)
- apoa4b.3 (apolipoprotein A4 b, tandem duplicate 3): marker via orthology, IEA based on APOA4 (Hsa)
- chia.2 (chitinase, acidic.2): marker via orthology, IEA based on CHIA (Hsa), CHIT1 (Hsa)
- mmp19 (matrix metallopeptidase 19): marker via orthology, IEA based on MMP19 (Hsa)
- klc1b (kinesin light chain 1b): implicated via orthology, IEA based on KLC1 (Hsa)
- nog1 (noggin 1): marker via orthology, IEA based on NOG (Hsa)
- chia.1 (chitinase, acidic.1): marker via orthology, IEA based on CHIT1 (Hsa)
- nog3 (noggin 3): marker via orthology, IEA based on NOG (Hsa)
- chia.4 (chitinase, acidic.4): marker via orthology, IEA based on CHIA (Hsa), CHIT1 (Hsa)
- klc1a (kinesin light chain 1a): implicated via orthology, IEA based on KLC1 (Hsa)

Disease: relapsing-remitting multiple sclerosis
A multiple sclerosis that is characterized by relapse (attacks of symptom flare-ups) followed by remission (periods of recovery). Symptoms may vary from mild to severe, and relapses and remissions may last for days or months. More than 80 percent of people who have MS begin with relapsing-remitting cycles.
Identifier: DOID:2378
Synonyms: Acute Relapsing Multiple Sclerosis; Relapsing-remitting MS; RRMS
Parent terms: is a multiple sclerosis
